Organism: Homo sapiens
Source: Enrichr library GO Molecular Function 2026
Set type: genes annotated to a Gene Ontology molecular function
Resource: http://www.geneontology.org/

Genes (23):
ANKLE1, MUS81, EXOG, RPS3, NME1, DNASE1L3, BIVM, DNASE1L2, N4BP2, MRE11, TATDN1, MBD4, MAP1S, APEX1, EME2, AEN, DNASE1L1, ERCC4, ERCC5, ENDOG, DFFB, ZRANB3, APLF

Gene set: DNA Nuclease Activity (GO:0004536)
